Keratoconus 1
Rattus norvegicus, Rat Genome Database disease ontology annotations

Identifier: DOID:9003318
Synonyms: KTCN1
Parent terms: is a keratoconus
Evidence codes: ISO sequence orthology

Genes annotated directly (4):
- Il17b (interleukin 17B): ISO from ClinVar
- Skp1 (S-phase kinase-associated protein 1): ISO from ClinVar
- Vsx1 (visual system homeobox 1): ISO from CTD; ISO from OMIM; ISO from ClinVar PMID:11978762; 3 more
- Zfp469 (zinc finger protein 469): ISO from ClinVar PMID:24895405

Shown not to apply (1):
- Vsx1 : no association, ISO PMID:17960127; ISO PMID:18216574
